# hsa-miR-362-5p

Organism: Homo sapiens
Source: Harmonizome dataset TargetScan Predicted Nonconserved microRNA Targets
Set type: microRNA
Association: target gene-microRNA associations predicted using nonconserved miRNA seed sequences
Measurement: association by computational motif search

Genes (343):
CASTOR3P, MANSC4, ALS2, TLL1, SPICE1, SUZ12, CLGN, IDH1, MAGEB16, MERTK, TNFSF13B, ZNF709, ABCA13, HCRTR2, CLIC4, SRBD1, EVI2A, CDK20, TRIM50, ADGRV1, CRIPT, ATF1, KIAA0586, TBCCD1, CENPK,
TMEM237, BFAR, SPATA6, HDAC2, GCFC2, ADH5, PRKACB, MTCL1, NMNAT3, CGA, CYP1B1, USP33, TMEM182, ZKSCAN2, LRRTM4, ACE2, RFXAP, SIX1, MAP3K8, HNMT, C9orf40, UXS1, MFSD8, PTHLH, CEACAM5,
HBG2, PPIC, HBG1, MED20, RSPO2, LHFPL1, IK, C5orf15, RBM12B, SRSF10, CLIC6, ARHGEF3, HMCN1, TMBIM1, APH1A, PCSK5, RPE, DCLRE1A, USP13, MRPL35, GPN3, FAM111B, UGT2A1, TBXAS1, LARP1B,
PITPNC1, UGT2A2, BTBD7, CHIC2, ABCC9, LYN, CLMN, PAAF1, HSP90AA1, CEP97, RAPGEF6, C18orf54, GSG1, TMCC3, PIGL, DEFB125, KLHL8, SYNC, SLC11A2, HCN3, ERICH3, SLITRK6, EXOSC5, MRC1, ENDOD1,
CDIN1, CLRN1, TGFB2, GEMIN5, TXNDC12, NDUFB2, WAS, MYO5B, CFTR, EPM2A, ST6GAL2, ZFYVE16, PADI1, EIF3A, NIP7, TFF3, SUMO1, F5, BOLL, NPVF, DYNLT3, CMKLR1, SCN9A, PCDH20, FLJ44635,
SNX16, BCAT2, SLC35G1, TAS2R9, TP53RK, UNC5D, MON1B, PPP1R3D, CD248, MLH3, GLO1, RTL6, AK4, ARHGEF19, C7, ZNF470, LDAH, KLHL18, TAX1BP1, GSTT2, FCER1A, ALDH8A1, LCP1, RPTN, MLF1,
PRR23B, LPL, SHROOM2, GRPEL2, HSPA5, OGN, DELEC1, TUBB1, VGLL3, ST6GAL1, IL36RN, USP38, DEUP1, RAB27A, RPS6KB1, AKNAD1, ADAMTSL3, SMIM20, ABHD5, CASP8AP2, USP3, GSTT2B, ARHGAP42, TANGO6, PSMA2,
F8, PARP14, ATP2B4, HYDIN, USP51, KCNJ2, PLCD1, CDC20B, G6PC2, KDM8, AGBL4, CTDSP2, RNF145, CTCF, LOC100505549, PNRC2, ISL1, FBXO36, ZXDB, GNA12, PRKG2, DAZL, AQP4, PPM1B, COLGALT1,
SLC35G3, CCDC71L, VPS37A, PABPC4, WDHD1, DAZAP2, LRBA, CASC3, ZNF415, KMT5A, DBR1, TRAK1, GEN1, ASB4, SLC60A2, CCNYL1, ZNF765, ANO6, ANK3, DAZ3, DAZ2, DAZ1, PRR9, DAZ4, CEP85L,
LINC03122, UBE2Q2, LIN7C, THSD7B, KLHL1, GPR88, TTC14, STYX, CAPZA1, MEFV, ARHGEF38, JAK2, EEF2KMT, FAM86C1P, MASP2, FPR2, FAM86B1, LOC100506422, GUF1, TFDP3, ABCG5, KCNMB4, TMEM220, RABGAP1L, ZFYVE26,
ARFGEF3, B4GALT1, GATC, ACVR2A, PTPRD, BCO2, SATB2, PDCD6IP, CDKL2, TAF4B, SPATA31D4, TFDP1, LRRC66, PIAS2, AFG1L, RECQL, TMEM37, KCNT2, TBC1D9B, ZNF564, NPHP3, SERPINB8, NXT1, SETD5, ECHDC2,
ZNF707, SATB1, SLC38A4, NCOR1, AJUBA, CAST, SLC66A3, ADORA2B, PDCD2, MRPL49, PDE11A, PROM1, ENDOV, ZNF527, MYCBP, GCM2, TRIM65, FRG2, FAT3, ZNF780B, ZNF701, SARM1, ZNF385B, NCOA3, KCTD15,
HPS1, ZNF483, LCE3C, PELI1, XPO5, CCDC43, PDE7B, GAS2, ZBTB10, BBS7, FUT4, THAP12, RFX4, TXNL4A, REV3L, ANKRD27, HAUS3, TRAPPC11, DBF4, DACH1, TMEM245, ANGPTL7, VCF1, ADRA2B, LUC7L3,
PUS10, ACACA, RBM39, PRR23C, KRTAP3-3, LANCL3, IHO1, NRG3, SERPINA5, KBTBD3, LINC03124, RASGRF2, CLXN, KLHL20, PTPRC, TRIM6, CDRT15P3, MYPN

Link: http://www.targetscan.org/cgi-bin/targetscan/vert_70/targetscan.cgi?mirg=hsa-miR-362-5p
